Gene list: AGT
Species: Homo sapiens
Database: Harmonizome dataset Pathway Commons Protein-Protein Interactions
Description: angiotensinogen (serpin peptidase inhibitor, clade A, member 8). The protein encoded by this gene, pre-angiotensinogen or angiotensinogen precursor, is expressed in the liver and is cleaved by the enzyme renin in response to lowered blood pressure. The resulting product, angiotensin I, is then cleaved by angiotensin converting enzyme (ACE) to generate the physiologically active enzyme angiotensin II. The protein is involved in maintaining blood pressure and in the pathogenesis of essential hypertension and preeclampsia. Mutations in this gene are associated with susceptibility to essential hypertension, and can cause renal tubular dysgenesis, a severe disorder of renal tubular development. Defects in this gene have also been associated with non-familial structural atrial fibrillation, and inflammatory bowel disease. [provided by RefSeq, Jul 2008] (NCBI Entrez Gene Database, 183)
Link: http://www.ncbi.nlm.nih.gov/gene/183
Set type: interacting protein
Association: protein-protein associations from low-throughput or high-throughput protein-protein interaction data
Measurement: association by data aggregation

Genes (57):
- ACE (angiotensin I converting enzyme)
- ACE2 (angiotensin converting enzyme 2)
- AGTR1 (angiotensin II receptor type 1)
- AGTR2 (angiotensin II receptor type 2)
- ANPEP (alanyl aminopeptidase, membrane)
- ATP6AP2 (ATPase H+ transporting accessory protein 2)
- CASR (calcium sensing receptor)
- CDH1 (cadherin 1)
- CDH2 (cadherin 2)
- CMA1 (chymase 1)
- CPA3 (carboxypeptidase A3)
- CPB1 (carboxypeptidase B1)
- CPB2 (carboxypeptidase B2)
- CTNNA1 (catenin alpha 1)
- CTNNB1 (catenin beta 1)
- CTNND1 (catenin delta 1)
- CTSD (cathepsin D)
- CTSG (cathepsin G)
- CTSZ (cathepsin Z)
- DNPEP (aspartyl aminopeptidase)
- ECE1 (endothelin converting enzyme 1)
- ENPEP (glutamyl aminopeptidase)
- EWSR1 (EWS RNA binding protein 1)
- GRB2 (growth factor receptor bound protein 2)
- GRK2 (G protein-coupled receptor kinase 2)
- GRK3 (G protein-coupled receptor kinase 3)
- GRK5 (G protein-coupled receptor kinase 5)
- GRK6 (G protein-coupled receptor kinase 6)
- GSDMB (gasdermin B)
- GZMH (granzyme H)
- HNF1A (HNF1 homeobox A)
- HNF4A (hepatocyte nuclear factor 4 alpha)
- ITSN2 (intersectin 2)
- JUP (junction plakoglobin)
- KNG1 (kininogen 1)
- MAS1 (MAS1 proto-oncogene, G protein-coupled receptor)
- MEP1A (meprin A subunit alpha)
- MME (membrane metalloendopeptidase)
- ONECUT1 (one cut homeobox 1)
- PRCP (prolylcarboxypeptidase)
- PREP (prolyl endopeptidase)
- PRG2 (proteoglycan 2, pro eosinophil major basic protein)
- REN (renin)
- RHOA (ras homolog family member A)
- SLC12A4 (solute carrier family 12 member 4)
- SLC12A5 (solute carrier family 12 member 5)
- SLC12A6 (solute carrier family 12 member 6)
- SLC12A7 (solute carrier family 12 member 7)
- SLC26A3 (solute carrier family 26 member 3)
- SLC26A4 (solute carrier family 26 member 4)
- SLC26A6 (solute carrier family 26 member 6)
- SLC4A1 (solute carrier family 4 member 1 (Diego blood group))
- SLC4A10 (solute carrier family 4 member 10)
- SLC4A2 (solute carrier family 4 member 2)
- SLC4A3 (solute carrier family 4 member 3)
- SLC4A8 (solute carrier family 4 member 8)
- TP53 (tumor protein p53)
